MTERF2 (mitochondrial transcription termination factor 2)
Homo sapiens, ChEA3, GTEx co-expression library

Content: the 300 genes whose expression follows the factor's most closely across GTEx samples

Co-expressed genes (300):
ZNF302, TTC28-AS1, NR2C1, MRPS25, HSF4, DCAF8, PNISR, RIC3, GOLGA8B, SLC25A27, RNPC3, ZNF605, ZNF418, POGZ, AMT, ZNF251, COX20, CCNL2, KLHDC2, SNRNP70, ZNF780B, ZNF493, TPCN1, ZNF76, GFOD3P,
LUC7L, QTRT1, ZNF606, DPH7, TIA1, SH2B1, TRIM52, ARMCX4, ARPC2, GOLGA8A, LUC7L3, SLC2A11, CIRBP, ZNF248, MTA1, RXRB, PAN2, TSC1, RAD51-AS1, ZNF133, ZNF875, ING5, ZNF154, ZNF33B, SPG7,
PAXIP1-DT, ZNF37BP, ZSCAN30, TNRC6A, ZNF181, ZNF862, BBS1, ZNF334, NEURL4, DTX3, TRMT9B, MTR, ZNF83, ZFP2, EPB41L5, WBP1, ARHGDIA, AP2S1, ZSCAN26, ZNF37A, MTERF4, ZNF767P, NSUN5P1, EPM2AIP1, DDX17,
ACTR3, ZNF638, TUBGCP6, MICAL3, ZNF662, MSANTD2, ACTR1B, GNAI3, CREBZF, AKT2, TMEM120B, URGCP, KMT5B, RSAD1, TMEM147-AS1, ZNF528, BEND7, TMEM129, GTF2IRD2B, TRIM45, ZNF436-AS1, FAHD2A, GBA2, ECHDC2, RWDD3,
LINC00667, NICN1, ZRANB2, MZF1, CEP95, ZNF135, ZNF444, ANKS6, ZNF577, OBSL1, EXD3, PRPF39, PATZ1, PRPF40B, ZNF594, TSC2, MRNIP, ZNF182, WDR59, INTS11, ZNF471, DMTF1, NPEPL1, CDC42, TMEM50B,
SUPT7L, ABCA11P, AFG3L1P, ATN1, WDR6, ZNF540, AHSA2P, PAXBP1, ZNF211, KLHDC1, GTF2IRD2, NEIL1, PSMA3-AS1, ZNF514, ENOSF1, DRC4, PTGR3, ARPC3, AGAP6, ENKD1, TMEM8B, LENG8, PNN, SH3BP5-AS1, ORMDL2,
OSGEP, KLF3-AS1, OSTF1, ARF6, RAB35, THOC1, ATG7, NECAP2, MISO1, ZNF280D, CCDC9B, CROCCP3, LINC01089, SH3BGRL3, PHF2, RAP2B, CLIC1, TMED4, USP40, TDRP, TTC14, PNPLA7, ACTR2, N4BP2L2, ZNF512B,
UCKL1, SRSF5, ENTREP1, DMAP1, TTC17, BUD31, ACVR2B, BCL10, VTI1A, RBFOX2, RAB7A, ZNF793, ZNF75A, HECTD4, DOP1A, ZNF491, ALYREF, ELF4, FXYD5, KCTD5, CBY1, ZBTB4, UBE2G2, BIVM, CAPRIN2,
PLIN3, TMEM245, ANKS3, NFIA, NINL, ZNF682, MCUB, ARPC4, THUMPD3-AS1, ZNF140, CAPZA1, DELE1, NAXD, FBRSL1, EIF4A3, CHIC2, EBF4, ARPC5, MFSD8, VPS45, SPIN3, PARP6, MTPN, KAT2A, ZNF517,
ACAD8, CFL1, ZNF781, ADCY7, UPF3A, LINC02145, CCNT2, NCAM1-AS1, PPP6R3, RAB8A, ADHFE1, RBM6, SMAD4, ZNF585B, UQCC1, ARVCF, CTPS2, RALB, ZNF337, ZMAT1, NOP10, ZSCAN18, GATAD2A, RBFADN, CPLANE1,
HEMK1, LRRC75B, ZNF112, TBC1D17, IFI16, TNFRSF10A, MAN2C1, PAK2, RBM25, RBM39, KHDC4, TLE2, ACBD4, SYNE4, RGL3, WDR13, MLH3, ZNF32-AS1, GATAD1, NEK9, SHC2, CCDC57, PDCD10, RING1, SRSF11,
SH3BP1, DCUN1D4, PLXNB1, ZNF551, DM1-AS, TSPO, PTBP3, ZNF226, SKIDA1, FIP1L1, HMGN3, PPP2R2A, ZNF175, LUC7L2, GGT7, TLE5, TUBE1, CD82, TBC1D2, SLC71A2, SMARCC2, WSCD2, ZNF320, RPAP2, ARGLU1
